# Glomus Cell Carotid Artery Mouse

Organism: Mus musculus
Source: Enrichr library CellMarker 2024
Set type: marker genes of a cell type
Resource: http://bio-bigdata.hrbmu.edu.cn/CellMarker/

Genes (15):
Coxfa4l2, Ddc, Dgkk, Eml5, Epas1, Gnas, Itm2b, Kcnk3, Nnat, Pkib, Rgs4, Slc39a6, Snap25, Th, Uchl1
